Organism: Nakaseomyces glabratus CBS 138
Source: Gene Ontology annotations
Aspect: molecular function
Evidence codes: IEA electronic annotation

Genes annotated directly (2):
- CAGL0I02222g: enables, IEA
- CAGL0L11198g: enables, IEA

Further genes annotated to more specific terms (3):
CAGL0M05423g, CAGL0J06424g, CAGL0K02431g

GO term: single-stranded DNA helicase activity
Catalysis of the reaction: ATP + H2O = ADP + phosphate, in the presence of single-stranded DNA; drives the unwinding of a DNA helix.
Identifier: GO:0017116
Synonyms: single-stranded DNA-dependent ATP-dependent DNA helicase activity; single-stranded DNA-dependent ATPase activity; ssDNA-dependent ATP-dependent DNA helicase activity; ssDNA-dependent ATPase activity
Parent terms: is a DNA helicase activity
Child terms with annotated genes: single-stranded 3'-5' DNA helicase activity (3)
